Organism: Homo sapiens
Source: Harmonizome dataset GO Biological Process Annotations 2023
Set type: biological process
Association: gene-biological process associations from curated gene annotations
Measurement: association by literature curation

Genes (39):
- SLC22A6 (solute carrier family 22 member 6)
- LYPLA1 (lysophospholipase 1)
- PMP2 (peripheral myelin protein 2)
- SLC27A4 (solute carrier family 27 member 4)
- FABP2 (fatty acid binding protein 2)
- SLCO3A1 (solute carrier organic anion transporter family member 3A1)
- KDM5A (lysine demethylase 5A)
- MFSD2A (MFSD2 lysolipid transporter A, lysophospholipid)
- SLC22A7 (solute carrier family 22 member 7)
- FABP3 (fatty acid binding protein 3)
- CRABP2 (cellular retinoic acid binding protein 2)
- SLC27A6 (solute carrier family 27 member 6)
- SLC22A1 (solute carrier family 22 member 1)
- FABP4 (fatty acid binding protein 4)
- SLC25A17 (solute carrier family 25 member 17)
- PPARD (peroxisome proliferator activated receptor delta)
- SLCO2A1 (solute carrier organic anion transporter family member 2A1)
- PPARG (peroxisome proliferator activated receptor gamma)
- SLC22A8 (solute carrier family 22 member 8)
- CD36 (CD36 molecule (CD36 blood group))
- SLC22A11 (solute carrier family 22 member 11)
- ARID4A (AT-rich interaction domain 4A)
- ABCC4 (ATP binding cassette subfamily C member 4 (PEL blood group))
- CRABP1 (cellular retinoic acid binding protein 1)
- FABP1 (fatty acid binding protein 1)
- FABP5 (fatty acid binding protein 5)
- FABP5P3 (fatty acid binding protein 5 pseudogene 3)
- SLC27A1 (solute carrier family 27 member 1)
- FABP9 (fatty acid binding protein 9)
- ACSL1 (acyl-CoA synthetase long chain family member 1)
- SLC27A3 (solute carrier family 27 member 3)
- APOE (apolipoprotein E)
- GOT2 (glutamic-oxaloacetic transaminase 2)
- FABP12 (fatty acid binding protein 12)
- CPT1B (carnitine palmitoyltransferase 1B)
- SLC22A2 (solute carrier family 22 member 2)
- RBP7 (retinol binding protein 7)
- FABP7 (fatty acid binding protein 7)
- FABP6 (fatty acid binding protein 6)

Set: fatty acid transport
The directed movement of fatty acids into, out of or within a cell, or between cells, by means of some agent such as a transporter or pore. Fatty acids are aliphatic monocarboxylic acids liberated from naturally occurring fats and oils by hydrolysis. (Gene Ontology, GO_0015908)
Link: http://amigo.geneontology.org/amigo/term/GO_0015908
